Organism: Homo sapiens
Source: Enrichr library Orphanet Augmented 2021
Set type: genes associated with a disease
Resource: http://www.orphadata.org/

Genes (106):
- ABL1 (ABL proto-oncogene 1, non-receptor tyrosine kinase)
- AGRN (agrin)
- AHCY (adenosylhomocysteinase)
- ARVCF (ARVCF delta catenin family member)
- B4GALT2 (beta-1,4-galactosyltransferase 2)
- BRME1 (break repair meiotic recombinase recruitment factor 1)
- CAD (carbamoyl-phosphate synthetase 2, aspartate transcarbamylase, and dihydroorotase)
- CASKIN2 (CASK interacting protein 2)
- CBX2 (chromobox 2)
- CCHCR1 (coiled-coil alpha-helical rod protein 1)
- CDC25A (cell division cycle 25A)
- CHD4 (chromodomain helicase DNA binding protein 4)
- CKAP5 (cytoskeleton associated protein 5)
- CNOT12 (CCR4-NOT transcription complex subunit 12)
- COPG2 (coat protein complex I subunit gamma 2)
- DAG1 (dystroglycan 1)
- DDB1 (damage specific DNA binding protein 1)
- DHCR24 (24-dehydrocholesterol reductase)
- DNAAF3 (dynein axonemal assembly factor 3)
- DNAAF5 (dynein axonemal assembly factor 5)
- DNMT3B (DNA methyltransferase 3 beta)
- DYNC2I2 (dynein 2 intermediate chain 2)
- EEF2 (eukaryotic translation elongation factor 2)
- EIF3C (eukaryotic translation initiation factor 3 subunit C)
- EIF4G1 (eukaryotic translation initiation factor 4 gamma 1)
- FAM234A (family with sequence similarity 234 member A)
- FASN (fatty acid synthase)
- FUZ (fuzzy planar cell polarity protein)
- GANAB (glucosidase II alpha subunit)
- GCN1 (GCN1 activator of EIF2AK4)
- GOLGA2P7 (GOLGA2 pseudogene 7)
- GTF3C1 (general transcription factor IIIC subunit 1)
- HCFC1 (host cell factor C1)
- HDLBP (high density lipoprotein binding protein)
- HNRNPL (heterogeneous nuclear ribonucleoprotein L)
- ICMT (isoprenylcysteine carboxyl methyltransferase)
- IFT140 (intraflagellar transport 140)
- IGSF3 (immunoglobulin superfamily member 3)
- ILF3 (interleukin enhancer binding factor 3)
- ISYNA1 (inositol-3-phosphate synthase 1)
- JPT2 (Jupiter microtubule associated homolog 2)
- KHSRP (KH-type splicing regulatory protein)
- KIF7 (kinesin family member 7)
- LARP1 (La ribonucleoprotein 1, translational regulator)
- LMNB2 (lamin B2)
- LRP5 (LDL receptor related protein 5)
- MAZ (MYC associated zinc finger protein)
- MCM2 (minichromosome maintenance complex component 2)
- MCM4 (minichromosome maintenance complex component 4)
- MEGF8 (multiple EGF like domains 8)
- MEX3A (mex-3 RNA binding family member A)
- MKS1 (MKS transition zone complex subunit 1)
- MMP15 (matrix metallopeptidase 15)
- MTA1 (metastasis associated 1)
- MTHFD1 (methylenetetrahydrofolate dehydrogenase, cyclohydrolase and formyltetrahydrofolate synthetase 1)
- MTHFR (methylenetetrahydrofolate reductase)
- NAT14 (N-acetyltransferase 14 (putative))
- NONO (non-POU domain containing octamer binding)
- NR2F6 (nuclear receptor subfamily 2 group F member 6)
- NT5DC2 (5'-nucleotidase domain containing 2)
- NUCKS1 (nuclear casein kinase and cyclin dependent kinase substrate 1)
- PAK4 (p21 (RAC1) activated kinase 4)
- PARP1 (poly(ADP-ribose) polymerase 1)
- PCGF2 (polycomb group ring finger 2)
- PELP1 (proline, glutamate and leucine rich protein 1)
- PFAS (phosphoribosylformylglycinamidine synthase)
- PKN3 (protein kinase N3)
- PPP5C (protein phosphatase 5 catalytic subunit)
- RABL6 (RAB, member RAS oncogene family like 6)
- RAC3 (Rac family small GTPase 3)
- RCC2 (regulator of chromosome condensation 2)
- RECQL4 (RecQ like helicase 4)
- SALL2 (spalt like transcription factor 2)
- SCRIB (scribble planar cell polarity protein)
- SEPHS1 (selenophosphate synthetase 1)
- SIX5 (SIX homeobox 5)
- SLC25A10 (solute carrier family 25 member 10)
- SMARCA4 (SWI/SNF related BAF chromatin remodeling complex subunit ATPase 4)
- SMO (smoothened, frizzled class receptor)
- SNRNP200 (small nuclear ribonucleoprotein U5 subunit 200)
- SOX12 (SRY-box transcription factor 12)
- SPTBN2 (spectrin beta, non-erythrocytic 2)
- SREBF2 (sterol regulatory element binding transcription factor 2)
- SSRP1 (structure specific recognition protein 1)
- TBXT (T-box transcription factor T)
- TEDC2 (tubulin epsilon and delta complex 2)
- TICRR (TOPBP1 interacting checkpoint and replication regulator)
- TIMELESS (timeless circadian regulator)
- TMEM201 (transmembrane protein 201)
- TNPO2 (transportin 2)
- TRAP1 (TNF receptor associated protein 1)
- TRIM28 (tripartite motif containing 28)
- TTLL12 (tubulin tyrosine ligase like 12)
- TUBB (tubulin beta class I)
- UBA1 (ubiquitin like modifier activating enzyme 1)
- USP22 (ubiquitin specific peptidase 22)
- VANGL1 (VANGL planar cell polarity protein 1)
- VANGL2 (VANGL planar cell polarity protein 2)
- VARS1 (valyl-tRNA synthetase 1)
- VARS2 (valyl-tRNA synthetase 2, mitochondrial)
- ZBTB12 (zinc finger and BTB domain containing 12)
- ZMYM3 (zinc finger MYM-type containing 3)
- ZNF205 (zinc finger protein 205)
- ZNF512B (zinc finger protein 512B)
- ZNF629 (zinc finger protein 629)
- ZNF768 (zinc finger protein 768)

Set: Cervical spina bifida cystica ORPHA:268762
